NPAT (Homo sapiens): relations recorded in curated interaction databases

NPAT interacts with AP4M1 (IntAct/BioGRID) [PMID 26496610]; ASB7 (IntAct/BioGRID) [PMID 28514442, 33961781]; ASB8 (IntAct/BioGRID) [PMID 26186194, 28514442]; ASF1A (BioGRID) [PMID 34079125]; C22orf15 (BioGRID) [PMID 33961781]; CASP8AP2 (IntAct/DIP) [PMID 17003125]; CCNA1 (BioGRID) [PMID 10995387]; CCNE1 (BioGRID/HPRD) [PMID 9472014, 10995387, 15555599]; CDK2 (BioGRID/HPRD) [PMID 9472014, 10995387]; COIL (BioGRID) [PMID 34079125]; CRAMP1 (IntAct/BioGRID) [PMID 28514442, 33961781]; CREBBP (BioGRID/HPRD) [PMID 15555599]; DNAJB1 (BioGRID) [PMID 33957083]; E2F1 (BIND) [PMID 12808131]; GAPDH (BioGRID) [PMID 12887926]; GAR1 (IntAct/BioGRID) [PMID 26496610]; GATAD1 (BioGRID) [PMID 26841866]; H2AJ (BioGRID) [PMID 33961781]; H2AX (IntAct/BioGRID) [PMID 28514442, 33961781]; H2BC10 (BioGRID) [PMID 33961781]; H2BC26 (BioGRID) [PMID 33961781]; H2BC4 (BioGRID) [PMID 33961781]; H2BC6 (BioGRID) [PMID 33961781]; H2BC7 (BioGRID) [PMID 33961781]; H2BC8 (BioGRID) [PMID 33961781].
NPAT interacts with H3-3A (BioGRID) [PMID 36089195]; H3-3B (BioGRID) [PMID 36089195]; H3C1 (BioGRID) [PMID 36089195]; H3C10 (BioGRID) [PMID 36089195]; H3C11 (BioGRID) [PMID 36089195]; H3C12 (BioGRID) [PMID 36089195]; H3C2 (BioGRID) [PMID 36089195]; H3C3 (BioGRID) [PMID 36089195]; H3C4 (BioGRID) [PMID 36089195]; H3C6 (BioGRID) [PMID 36089195]; H3C7 (BioGRID) [PMID 36089195]; H3C8 (BioGRID) [PMID 36089195]; H4C1 (IntAct/BioGRID) [PMID 28514442, 33961781]; H4C11 (IntAct/BioGRID) [PMID 28514442, 33961781]; H4C12 (IntAct/BioGRID) [PMID 28514442, 33961781]; H4C13 (IntAct/BioGRID) [PMID 28514442, 33961781]; H4C14 (IntAct/BioGRID) [PMID 28514442, 33961781]; H4C15 (IntAct/BioGRID) [PMID 28514442, 33961781]; H4C16 (IntAct/BioGRID) [PMID 28514442, 33961781]; H4C2 (IntAct/BioGRID) [PMID 28514442, 33961781]; H4C3 (IntAct/BioGRID) [PMID 28514442, 33961781]; H4C4 (IntAct/BioGRID) [PMID 28514442, 33961781]; H4C5 (IntAct/BioGRID) [PMID 28514442, 33961781]; H4C6 (IntAct/BioGRID) [PMID 28514442, 33961781]; H4C8 (IntAct/BioGRID) [PMID 28514442, 33961781].
NPAT interacts with H4C9 (IntAct/BioGRID) [PMID 28514442, 33961781]; HCCS (IntAct/BioGRID) [PMID 26186194, 28514442, 33961781]; HDAC1 (BioGRID) [PMID 34709266]; HINFP (BioGRID) [PMID 14585971, 15988025, 22288532]; HNF4A (BIND) [PMID 14988562]; KDM1A (BioGRID) [PMID 34709266]; KLF16 (IntAct/BioGRID) [PMID 35140242]; KLF9 (IntAct/BioGRID) [PMID 35140242]; LTN1 (IntAct/BioGRID) [PMID 26496610]; MRFAP1L1 (BioGRID) [PMID 33961781]; MYC (BioGRID) [PMID 30415952]; NLE1 (BioGRID) [PMID 37689310]; NUP43 (BioGRID) [PMID 37689310]; NUP50 (BioGRID) [PMID 34079125]; PABPC1 (IntAct) [PMID 26496610]; PHF21A (BioGRID) [PMID 34709266]; PIAS4 (BioGRID) [PMID 33961781]; POU2F1 (BioGRID/HPRD) [PMID 12887926]; RAD21 (BioGRID) [PMID 22145905]; RBBP4 (BioGRID) [PMID 33961781, 37689310]; RBBP7 (IntAct/BioGRID) [PMID 26186194, 28514442, 33961781, 37689310]; RC3H2 (BioGRID) [PMID 30209976]; RCOR1 (BioGRID) [PMID 34709266]; RNF41 (IntAct/BioGRID) [PMID 26496610]; S100A4 (IntAct/BioGRID) [PMID 26496610].
NPAT interacts with SNRNP40 (BioGRID) [PMID 37689310]; SREBF2 (BioGRID) [PMID 22288532]; STIP1 (BioGRID) [PMID 12887926]; SUPT5H (BioGRID) [PMID 29395067]; SYMPK (BioGRID) [PMID 29395067]; TAF1 (BIND) [PMID 12808131]; TERF2IP (BioGRID) [PMID 34079125]; TRRAP (BioGRID) [PMID 17967892, 22288532]; UNK (BioGRID) [PMID 25737280]; VPS39 (IntAct/BioGRID) [PMID 28514442]; WEE1 (IntAct/DIP) [PMID 22885324]; ZFP1 (BioGRID) [PMID 33961781]; ZNF219 (IntAct/BioGRID) [PMID 26186194, 28514442, 33961781].